Gene list: TG(22:5(4Z,7Z,10Z,13Z,16Z)/o-18:0/18:3(9Z,12Z,15Z))
Species: Homo sapiens
Database: Harmonizome dataset HMDB Metabolites of Enzymes
Link: http://www.hmdb.ca/metabolites/HMDB55142
Set type: metabolite
Association: protein-metabolite associations by manual literature curation
Measurement: association by literature curation

Genes (34):
APOA1, APOA4, APOA5, APOB, APOC3, APOE, CD36, CEL, CES1, CETP, CPT1A, CPT1B, CPT2, DGAT1, DGAT2, LIPA, LIPC, LIPE, LIPF, LIPG, LPL, MGLL, MOGAT1, MOGAT2, MOGAT3,
MTTP, P4HB, PLB1, PNLIP, PNLIPRP1, PNLIPRP2, PNPLA3, PNPLA4, SLC27A1
